# fissured tongue

Organism: Homo sapiens
Source: Harmonizome dataset DISEASES Text-mining Gene-Disease Association Evidence Scores
Set type: disease
Association: gene-disease associations from automated text-mining of biomedical literature
Measurement: association by text-mining

OMIM mapping confirmed by DO. [SN]. (Human Disease Ontology, DOID_11514)

Genes (17):
TNNI2, TNNT3, GLYAT, ECEL1, KRT6B, SPTBN1, KRT6A, TPM2, KRT17, KRT16, LAX1, TNS1, HLA-DQB3, SERPING1, PTEN, HLA-DRB1, PROS1
